Organism: Homo sapiens
Source: GeneSigDB
Tissue: Leukemia
Study organism: Human
Platform: affy_U133A
Source paper: PMID 17178874, Table11

Genes (51):
ADD3, ALDH1A1, BAX, CD44, CD69, CD9, CEBPA, DDX17, DUSP1, EIF4G3, FGF18, FOSB, HBA1, HBA2, HBB, HBD, HBE1, HBG1, HLF, HMGCS1, HOXA5, HOXA6, HOXA7, HOXA9, HOXB5,
IGFBP4, IL1A, IL7, LEPR, MEIS1, MLLT3, MT1G, MT1X, MT2A, NRIP1, PBX3, PCLO, PECAM1, PER3, PF4, PIM1, PLA2G4A, POLR2B, PTPN13, RBPMS, RUNX1, S100A8, SOX4, SRRM1, STAT1,
WNT5B

Signature: Leukemia_Chung06_65genes
Table 1. Differential gene expression in cord blood CD34+ cells expressing NUP98-HOXA9 relative to CD34+ cells transduced with the MIGR1 control vector
